microRNA set: extracellular negative regulation of signal transduction
Species: Mus musculus
Database: miEAA, miRPathDB GO Biological process mature

microRNAs (2):
mmu-miR-133a-3p, mmu-miR-133b-3p
